Organism: Bos taurus
Source: Gene Ontology annotations
Aspect: cellular component
Evidence codes: IBA biological aspect of ancestor; IEA electronic annotation; ISS sequence or structural similarity

Genes annotated directly (4):
- ASZ1 (ankyrin repeat, SAM and basic leucine zipper domain containing 1): located in, IEA; ISS | is active in, IBA
- DDX4 (DEAD-box helicase 4): located in, ISS
- PIWIL2 (piwi like RNA-mediated gene silencing 2): located in, IEA
- TDRD5 (tudor domain containing 5): located in, IEA; ISS

GO term: pi-body
A P granule that contains the PIWIL2-TDRD1 module, a set of proteins that act in the primary piRNA pathway. The pi-body corresponds to the cementing material between mitochondria found in gonocytes.
Identifier: GO:0071546
Synonyms: intermitochondrial cement
Parent terms: is a P granule
